Organism: Homo sapiens
Source: ChEA3 tissue library, lung
Content: genes co-expressed with the factor in samples of this tissue

Co-expressed genes (300):
SVOP RP11-820K3.3 UPB1 RP11-270M14.1 ZNF101 RP11-209M4.1 NAP1L6P ZNF724 CTD-2192J16.17 MRPL48 GEMIN6 RHBG RASL10B POLR3K ZNF114 LRTM2 MYO18A COQ4 SLC35G5 ZBP1 NICN1 ATF7IP2 ZSCAN22 RP11-58E21.1 SLC37A3
ZNF99 NPAP1P2 FRMPD1 HES2 DISP2 RP11-791G16.2 AMD1P4 ZNF791 UNGP1 UNC45B ARHGAP42P4 PRSS27 KCNG4 APELA CMB9-22P13.1 CYP1A2 POLR2J2 ZNF90 ZNF587B NLRP8 CCDC28A-AS1 SLAMF6 ZNF850 HSPD1P6 BBIP1
ZNF681 PCDH11Y OR10V3P HRK RP4-796I17.5 SYT5 ELMOD1 SPRYD4 DOCK8-AS1 OLA1P2 HMGB1P39 CCDC74BP1 SLC25A41 CCDC38 MTND2P24 CHST12 SLC19A4P MPP4 RP1-209B9.2 ZNF674 CLN3 ZNF611 RP11-461G12.2 NANOG NEDD8-MDP1
ZNF347 DDX50P1 HEATR4 SLC3A1 ZNF85 ZNF726 CEP135 L3MBTL4 ART3 AGBL4 ZNF577 MTCO1P53 PDHX UROS HYKK CRIPTO ZNF431 MSRB2 ZBTB3 ZNF283 BIVM ZNF876P DDX51 FLT3LG MTHFR
SLC52A1 RP11-1016B18.1 CYP4F8 SMIM31 DHFR2 RP11-1109M24.13 WDR59 RDH13 PLA2G2C KRTAP9-6 ZNF273 GSDMA PRDM7 SERBP1P1 IAPP RPEP2 DNAAF10 ZNF554 NMNAT1 ZNF430 FANCE GFOD2 CTRC ATP6V0A2 RP11-762H8.2
VMAC ZNF568 BRCA1 RPL26P19 RP11-365F18.3 APEX2 TMEM116 TMEM236 TRIM63 HCAR1 MGC2752 ZNF43 COL9A1 EFCAB5 LAX1 MED15P9 C2orf92 FAM227B WDR73 LDB3 CHRNB1 CEP41 GIMAP2 LLNLF-191E4.2 CTD-2521M24.4
AC093642.5 ZNF630 NUDT6 CEACAM8 TLR10 RDH5 CLCN2 PSMD10P2 CCDC158 RP11-451H23.2 CIMIP5 BLOC1S3 CLDN19 NFATC4 RSU1P2 ZNF669 CTD-2245F17.3 C2orf69P4 GS1-466O4.5 TSEN15P3 RP11-483G21.3 ATP1A4 AC129778.2 VENTXP4 MCM8
GPX7 RP11-331G2.6 PKNOX1 MTATP6P18 MOV10L1 MTND1P23 CLNK XXYAC-YR12DB5.1 ZNF826P NTAN1 ASB18 IGLVI-42 TBC1D20 KLHL26 GARIN3P1 DRAXIN RP11-617O8.1 RP11-863N1.4 ZNF525 USP9YP17 AF111168.1 CACNB3 ZNF461 APOBEC3D AC018892.8
RAB9AP1 RAB9AP3 NDUFB4P7 POLR2M RP1-60G11.1 AP005901.1 CCM2 STEEP1 PCDHGA6 RP11-485B17.12 RP5-905H7.4 RP1-202I21.3 RP11-108F14.1 ZNF595 CTD-2179L22.1 PABIR3 ELL2P4 MTCO1P56 RP11-21I4.4 RP11-586K12.5 MSH5 RP4-810F7.1 RP11-109F19.1 UBE2V1P10 AC006366.3
IGLV3-31 RPL34P31 RP11-541G7.4 CCNI2 AP000457.2 RP11-25L5.2 ELOCP14 ELOCP7 RP11-111A24.1 HNRNPDLP3 IGLVIV-66-1 RPS27P18 RP11-25D10.1 TRBV5-2 RP11-162D9.1 RP11-358N4.5 RP11-373F14.1 ZNF567 USP9YP33 RPL5P4 MTND3P8 ARID3B RP11-373F14.2 ZNF764 RP11-359P18.6
RP11-543F8.3 KRTAP19-2 SS18L2P2 RP11-401E14.3 IGHVIII-67-3 PNPLA4P1 RP11-32B5.4 CTD-2526L21.2 RP11-435I10.6 DLGAP5P1 TSPY16P RP11-5C23.4 HCG19P RP4-655C5.7 GNG5P5 USP9YP22 ELOCP5 RP11-160K17.1 RP11-483E23.10 ELOCP13 RP11-1437A8.7 RP11-23E10.7 RP1-85D24.4 RP11-567B20.1 RP11-65E10.1
RP11-564H18.1 RP11-441G8.1 MTND1P1 TSPY21P RP11-809F4.4 ZNF808 USP9YP24 LCE3B DEFA11P AC010086.5 KRTAP9-10P CH17-184J24.5 AC005042.1 AC006499.9 AC008622.1 AC008641.1 AC011380.1 AC012363.1 AC015818.6 AC016734.1 AC018902.1 AC022210.1 AC026449.1 AC055866.1 AC063956.1

Transcription factor: ZNF257 (zinc finger protein 257)
